Relations of Homo sapiens MS4A3 in curated interaction databases, through Pathway Commons

MS4A3 interacts with ADIPOQ (IntAct/BioGRID) [PMID 32296183]; ATP6V0B (IntAct/BioGRID) [PMID 32296183]; BMP10 (IntAct/BioGRID) [PMID 32296183]; BNIP3 (IntAct/BioGRID) [PMID 32296183]; C4orf3 (IntAct/BioGRID) [PMID 32296183]; CCDC167 (IntAct/BioGRID) [PMID 32296183]; CD53 (IntAct/BioGRID) [PMID 32296183]; CD72 (IntAct/BioGRID) [PMID 32296183]; CDK2 (BioGRID/HPRD) [PMID 11781350]; CDKN3 (BioGRID/HPRD) [PMID 11781350]; CLDN1 (IntAct/BioGRID) [PMID 32296183]; CLDN6 (IntAct/BioGRID) [PMID 32296183]; EFNA5 (IntAct/BioGRID) [PMID 32296183]; EMP3 (IntAct/BioGRID) [PMID 32296183]; ERG28 (IntAct/BioGRID) [PMID 32296183]; IFITM3 (IntAct/BioGRID) [PMID 32296183]; IGFBP5 (IntAct/BioGRID) [PMID 32296183]; MS4A13 (IntAct/BioGRID) [PMID 32296183]; NKG7 (IntAct/BioGRID) [PMID 32296183]; PLP1 (IntAct/BioGRID) [PMID 32296183]; PLPP6 (IntAct/BioGRID) [PMID 32296183]; SEC22A (IntAct/BioGRID) [PMID 32296183]; SGTA (IntAct/BioGRID) [PMID 32296183]; SLC22A14 (IntAct/BioGRID) [PMID 32296183]; SLC5A4 (IntAct/BioGRID) [PMID 32296183].
MS4A3 interacts with SMCO4 (IntAct/BioGRID) [PMID 32296183]; SMIM3 (IntAct/BioGRID) [PMID 32296183]; STX8 (IntAct/BioGRID) [PMID 32296183]; TEX264 (IntAct/BioGRID) [PMID 32296183]; TM4SF18 (IntAct/BioGRID) [PMID 32296183]; TMBIM6 (IntAct/BioGRID) [PMID 32296183]; TMEM107 (IntAct/BioGRID) [PMID 32296183]; TMEM140 (IntAct/BioGRID) [PMID 32296183]; TMEM182 (IntAct/BioGRID) [PMID 32296183]; TMEM218 (IntAct/BioGRID) [PMID 32296183]; TMEM239 (IntAct/BioGRID) [PMID 32296183]; VKORC1L1 (IntAct/BioGRID) [PMID 32296183]; YIPF6 (IntAct/BioGRID) [PMID 32296183]; ZFPL1 (IntAct/BioGRID) [PMID 32296183].